Organism: Sus scrofa
Source: miEAA, miRBase Seed family mature

microRNAs (2):
- ssc-miR-200b
- ssc-miR-429

microRNA set: AAUACUG
